Organism: Rattus norvegicus
Source: Gene Ontology annotations
Aspect: biological process
Evidence codes: IBA biological aspect of ancestor; IDA direct assay; IEA electronic annotation; IEP expression pattern; IMP mutant phenotype; ISO sequence orthology; ISS sequence or structural similarity

Genes annotated directly (38):
- Gria3 (glutamate ionotropic receptor AMPA type subunit 3): involved in, IEP PMID:32948689; ISS; IEA; ISO
- Shank2 (SH3 and multiple ankyrin repeat domains 2): involved in, ISS; ISO
- Nlgn1 (neuroligin 1): involved in, IMP PMID:23083734
- Grin2d (glutamate ionotropic receptor NMDA type subunit 2D): involved in, IBA
- Rims1 (regulating synaptic membrane exocytosis 1): involved in, IMP PMID:21849565
- S100b (S100 calcium binding protein B): involved in, IEP PMID:21546003
- Gria2 (glutamate ionotropic receptor AMPA type subunit 2): involved in, IEP PMID:32948689; IEA
- Unc13a (unc-13 homolog A): involved in, IMP PMID:21849565
- Camk2b (calcium/calmodulin-dependent protein kinase II beta): acts upstream of or within, IMP PMID:2549638
- Slc24a2 (solute carrier family 24 member 2): acts upstream of or within, ISO | involved in, IBA
- Slc8a2 (solute carrier family 8 member A2): acts upstream of or within, ISO | involved in, ISS; ISO
- Prkcg (protein kinase C, gamma): involved in, IDA PMID:10501452
- Grin2a (glutamate ionotropic receptor NMDA type subunit 2A): acts upstream of or within, ISO | involved in, IBA
- Grin2c (glutamate ionotropic receptor NMDA type subunit 2C): involved in, IBA
- Musk (muscle associated receptor tyrosine kinase): involved in, IMP PMID:16870737
- Crhr2 (corticotropin releasing hormone receptor 2): involved in, IMP PMID:17004937; IMP PMID:19376201; IBA
- Slc24a1 (solute carrier family 24 member 1): involved in, IBA
- Egr1 (early growth response 1): involved in, IEP PMID:21425206
- Ptn (pleiotrophin): involved in, IEP PMID:8904779
- Plk2 (polo-like kinase 2): involved in, IDA PMID:21382555
- Ptk2b (protein tyrosine kinase 2 beta): involved in, IMP PMID:11239437
- Syt12 (synaptotagmin 12): involved in, IEA; ISO
- Gip (gastric inhibitory polypeptide): involved in, IDA PMID:18234983
- Crh (corticotropin releasing hormone): involved in, IDA PMID:20807310
- Slc8a3 (solute carrier family 8 member A3): acts upstream of or within, ISO | involved in, ISS; IEA; ISO
- Gria1 (glutamate ionotropic receptor AMPA type subunit 1): involved in, IEP PMID:32948689; IEA
- Rgs14 (regulator of G-protein signaling 14): involved in, ISS; IBA; IEA; ISO
- Crhr1 (corticotropin releasing hormone receptor 1): involved in, IMP PMID:19376201
- ENSRNOG00000067105: involved in, IEA
- Grin2b (glutamate ionotropic receptor NMDA type subunit 2B): acts upstream of or within, ISO | involved in, IBA
- Slc1a1 (solute carrier family 1 member 1): acts upstream of or within, ISO | involved in, ISO
- Htr6 (5-hydroxytryptamine receptor 6): involved in, IMP PMID:19660530
- Mir667 (microRNA 667): involved in, IEA
- Prkcz (protein kinase C, zeta): involved in, IEP PMID:11914719; IMP PMID:11914719
- Htr7 (5-hydroxytryptamine receptor 7): involved in, IMP PMID:22314569
- Grip1 (glutamate receptor interacting protein 1): involved in, IEP PMID:26216979; IEP PMID:32948689
- Tshz3 (teashirt zinc finger homeobox 3): involved in, ISS; ISO
- Mir421 (microRNA 421): involved in, IEA

Genes annotated directly: acts upstream of or within, ISO (126):
Braf, Caln1, Ckap5, Dbi, Drd1, Gfap, Hmgcr, Itpr3, Large1, Lrrtm1, Lrrtm2, Mapk1, Mecp2, Mir100, Mir101-2, Mir101a, Mir106a, Mir106b, Mir125a, Mir125b1, Mir125b2, Mir126a, Mir127, Mir128-1, Mir128-2,
Mir129-1, Mir129-2, Mir130a, Mir132, Mir134, Mir137, Mir138-1, Mir138-2, Mir145, Mir148b, Mir150, Mir151, Mir153, Mir17, Mir181a-1, Mir181a2, Mir181b1, Mir181b2, Mir181c, Mir181d, Mir187, Mir191, Mir195, Mir19a, Mir19b1,
Mir19b2, Mir204, Mir20a, Mir211, Mir218-1, Mir218-2, Mir22, Mir221, Mir222, Mir23a, Mir23b, Mir24-1, Mir24-2, Mir25, Mir26a1, Mir26b, Mir28, Mir29a, Mir29b-3, Mir29b1, Mir29b2, Mir301b, Mir30a, Mir30b, Mir30c1,
Mir30c2, Mir30d, Mir30e, Mir328, Mir330, Mir345, Mir381, Mir382, Mir383, Mir410, Mir411, Mir425, Mir484, Mir487b, Mir500, Mir551b, Mir652, Mir7-1, Mir7-2, Mir760, Mir770, Mir7b, Mir9-1, Mir9-2, Mir9-3,
Mir92a1, Mir92a2, Mir92b, Mir93, Mir98, Mir99a, Mirlet7a1, Mirlet7c-1, Mirlet7c-2, Mirlet7d, Mirlet7f-1, Mirlet7f-1os, Mirlet7f2, Mirlet7i, Nf1, Nr2e1, Prrt1, Rasgrf2, Serpine2, Slitrk4, Snap25, Snap47, Snca, Stx3, Tnr,
Vamp2

Genes annotated directly: involved in, ISO (11):
- Chrd (chordin)
- Enpp1 (ectonucleotide pyrophosphatase/phosphodiesterase 1)
- Mpp2 (MAGUK p55 scaffold protein 2)
- Nfatc4 (nuclear factor of activated T-cells 4)
- Nlgn3 (neuroligin 3)
- Nog (noggin)
- Ntrk2 (neurotrophic receptor tyrosine kinase 2)
- Pten (phosphatase and tensin homolog)
- Reln (reelin)
- Shank3 (SH3 and multiple ankyrin repeat domains 3)
- Stx4 (syntaxin 4)

Genes annotated directly: acts upstream of or within, ISO | involved in, IEA (6):
Mir320a, Mir324, Mir337, Mir342, Mir433, Mir541

GO term: long-term synaptic potentiation
A process that modulates synaptic plasticity such that synapses are changed resulting in the increase in the rate, or frequency of synaptic transmission at the synapse.
Identifier: GO:0060291
Parent terms: is a regulation of synaptic plasticity; is a positive regulation of synaptic transmission
